microRNA set: GO0060841 venous blood vessel development
Species: Homo sapiens
Database: miEAA, miRWalk GO mature

microRNAs (25):
hsa-miR-100-5p, hsa-miR-101-3p, hsa-miR-103a-3p, hsa-miR-128-3p, hsa-miR-129-5p, hsa-miR-130a-3p, hsa-miR-140-3p, hsa-miR-141-3p, hsa-miR-17-5p, hsa-miR-181c-5p, hsa-miR-192-5p, hsa-miR-194-5p, hsa-miR-19a-3p, hsa-miR-19b-3p, hsa-miR-200c-3p, hsa-miR-20a-5p, hsa-miR-21-5p, hsa-miR-215-5p, hsa-miR-26b-5p, hsa-miR-302c-3p, hsa-miR-335-5p, hsa-miR-7-5p, hsa-miR-92a-3p, hsa-miR-93-3p, hsa-miR-93-5p
